# Echovirus E26 VP3

Organism: Homo sapiens
Source: Enrichr library Virus-Host PPI P-HIPSTer 2020
Set type: human proteins that interact, or are predicted to interact, with a virus or viral protein
Resource: http://phipster.org/

Genes (40):
- ATM (ATM serine/threonine kinase)
- BRCA1 (BRCA1 DNA repair associated)
- APP (amyloid beta precursor protein)
- CSMD2 (CUB and Sushi multiple domains 2)
- SEZ6L2 (seizure related 6 homolog like 2)
- NPM1 (nucleophosmin 1)
- SUSD4 (sushi domain containing 4)
- CFHR4 (complement factor H related 4)
- C4BPB (complement component 4 binding protein beta)
- SVEP1 (sushi, von Willebrand factor type A, EGF and pentraxin domain containing 1)
- ATP1B1 (ATPase Na+/K+ transporting subunit beta 1)
- SUMO2 (small ubiquitin like modifier 2)
- CFHR5 (complement factor H related 5)
- CSMD3 (CUB and Sushi multiple domains 3)
- TERF2 (telomeric repeat binding factor 2)
- EP300 (EP300 lysine acetyltransferase)
- SELP (selectin P)
- SRC (SRC proto-oncogene, non-receptor tyrosine kinase)
- CD8A (CD8 subunit alpha)
- GABBR1 (gamma-aminobutyric acid type B receptor subunit 1)
- CFHR3 (complement factor H related 3)
- CSNK2A2 (casein kinase 2 alpha 2)
- C2 (complement C2)
- FN1 (fibronectin 1)
- BAG3 (BAG cochaperone 3)
- CD46 (CD46 molecule)
- CSMD1 (CUB and Sushi multiple domains 1)
- STAT1 (signal transducer and activator of transcription 1)
- ICAM1 (intercellular adhesion molecule 1)
- CD55 (CD55 molecule (Cromer blood group))
- SRPX (sushi repeat containing protein X-linked)
- VCAM1 (vascular cell adhesion molecule 1)
- GRB2 (growth factor receptor bound protein 2)
- CSNK2A1 (casein kinase 2 alpha 1)
- CD101 (CD101 molecule)
- CFH (complement factor H)
- CFHR1 (complement factor H related 1)
- STAT3 (signal transducer and activator of transcription 3)
- ITSN1 (intersectin 1)
- FBLN7 (fibulin 7)
